# membrane bending

Organism: Drosophila melanogaster
Source: Gene Ontology annotations
Aspect: biological process
Evidence codes: IBA biological aspect of ancestor; IDA direct assay; IMP mutant phenotype; TAS traceable author statement

A membrane organization process resulting in the bending of a membrane.

Genes annotated directly (7):
- CG42853 (uncharacterized protein): involved in, IMP PMID:31757972
- EndoA (Endophilin A): involved in, IDA PMID:27720484
- Hsc70-4 (Heat shock protein 70 cognate 4): involved in, IDA PMID:26590345
- Hsp83 (Heat shock protein 83): involved in, IDA PMID:30193096
- ICA69 (Islet cell autoantigen 69 kDa): involved in, IDA PMID:28455372; IBA
- Rtnl1 (Reticulon-like1): involved in, IMP PMID:31757972; TAS PMID:36952540
- Rtnl2 (Rtnl2): involved in, IMP PMID:31757972

Identifier: GO:0097753
Parent terms: is a membrane organization
